pre-mRNA intronic binding
Dictyostelium discoideum, Gene Ontology annotations

Binding to an intronic sequence of a pre-messenger RNA (pre-mRNA).

Identifier: GO:0097157
Synonyms: pre-messenger RNA intronic binding; pre-mRNA intron binding
Parent terms: is a pre-mRNA binding
Aspect: molecular function
Evidence codes: IBA biological aspect of ancestor

Genes annotated directly (1):
- DDB_G0270734 (hypothetical protein): enables, IBA
